Organism: Canis lupus familiaris
Source: Gene Ontology annotations
Aspect: biological process
Evidence codes: IEA electronic annotation

Genes annotated directly (2):
- ACAA2 (acetyl-CoA acyltransferase 2): involved in, IEA
- HSF4 (heat shock transcription factor 4): involved in, IEA

GO term: negative regulation of mitochondrial membrane permeability involved in apoptotic process
Any negative regulation of mitochondrial membrane permeability that is involved in apoptotic process.
Identifier: GO:1902109
Synonyms: negative regulation of mitochondrial membrane permeability involved in apoptotic cell death; negative regulation of mitochondrial membrane permeability involved in apoptotic programmed cell death; negative regulation of mitochondrial membrane permeability involved in programmed cell death by apoptosis; negative regulation of transport across mitochondrial membrane involved in apoptotic cell death; negative regulation of transport across mitochondrial membrane involved in apoptotic process; negative regulation of transport across mitochondrial membrane involved in apoptotic programmed cell death
Parent terms: is a negative regulation of mitochondrial membrane permeability; is a regulation of mitochondrial membrane permeability involved in apoptotic process
